GO term: transcription factor TFIIA complex
Species: Homo sapiens
Database: Gene Ontology annotations
Description: A component of the transcription machinery of RNA Polymerase II. In humans, TFIIA is a heterotrimer composed of an alpha (P35), beta (P19) and gamma subunits (P12).
Identifier: GO:0005672
Parent terms: is a RNA polymerase II transcription regulator complex; part of RNA polymerase II, holoenzyme
Aspect: cellular component
Evidence codes: IBA biological aspect of ancestor; IDA direct assay; IEA electronic annotation; IPI physical interaction

Genes annotated directly (5):
- GTF2A1 (general transcription factor IIA subunit 1): part of, IDA PMID:7724559; IPI PMID:8626665; IEA; IBA
- GTF2A1L (general transcription factor IIA subunit 1 like): part of, IEA; IBA
- GTF2A2 (general transcription factor IIA subunit 2): part of, IDA PMID:7724559; IDA PMID:7958899; IDA PMID:7958900; IPI PMID:8626665; 2 more
- TBP (TATA-box binding protein): part of, IDA PMID:7724559
- TBPL1 (TATA-box binding protein like 1): part of, IEA
